PMC4496176-oncotarget-06-8687-s002.xls-breast down-regulated-Unnamed 143
Homo sapiens, Enrichr library Rummagene signatures

Study: PMC4496176
Set type: gene sets mined from supplementary tables of open-access papers
Resource: https://rummagene.com/

Labelled down (85):
- ACP5 (acid phosphatase 5, tartrate resistant)
- ANGPT1 (angiopoietin 1)
- ATP6AP1 (ATPase H+ transporting accessory protein 1)
- ATP6V0A1 (ATPase H+ transporting V0 subunit a1)
- ATP6V0A2 (ATPase H+ transporting V0 subunit a2)
- ATP6V0A4 (ATPase H+ transporting V0 subunit a4)
- ATP6V0B (ATPase H+ transporting V0 subunit b)
- ATP6V0C (ATPase H+ transporting V0 subunit c)
- ATP6V0D1 (ATPase H+ transporting V0 subunit d1)
- ATP6V0D2 (ATPase H+ transporting V0 subunit d2)
- ATP6V0E1 (ATPase H+ transporting V0 subunit e1)
- ATP6V0E2 (ATPase H+ transporting V0 subunit e2)
- ATP6V1A (ATPase H+ transporting V1 subunit A)
- ATP6V1B1 (ATPase H+ transporting V1 subunit B1)
- ATP6V1B2 (ATPase H+ transporting V1 subunit B2)
- ATP6V1C1 (ATPase H+ transporting V1 subunit C1)
- ATP6V1C2 (ATPase H+ transporting V1 subunit C2)
- ATP6V1D (ATPase H+ transporting V1 subunit D)
- ATP6V1E1 (ATPase H+ transporting V1 subunit E1)
- ATP6V1F (ATPase H+ transporting V1 subunit F)
- ATP6V1G1 (ATPase H+ transporting V1 subunit G1)
- ATP6V1G2 (ATPase H+ transporting V1 subunit G2)
- ATP6V1G3 (ATPase H+ transporting V1 subunit G3)
- ATP6V1H (ATPase H+ transporting V1 subunit H)
- CCL2 (C-C motif chemokine ligand 2)
- CCL20 (C-C motif chemokine ligand 20)
- CCL5 (C-C motif chemokine ligand 5)
- CD28 (CD28 molecule)
- CD80 (CD80 molecule)
- CD86 (CD86 molecule)
- CSF1 (colony stimulating factor 1)
- CSF2 (colony stimulating factor 2)
- CTLA4 (cytotoxic T-lymphocyte associated protein 4)
- CTSK (cathepsin K)
- CTSL (cathepsin L)
- CTSV (cathepsin V)
- CXCL1 (C-X-C motif chemokine ligand 1)
- CXCL12 (C-X-C motif chemokine ligand 12)
- CXCL2 (C-X-C motif chemokine ligand 2)
- CXCL3 (C-X-C motif chemokine ligand 3)
- CXCL5 (C-X-C motif chemokine ligand 5)
- CXCL6 (C-X-C motif chemokine ligand 6)
- FLT1 (fms related receptor tyrosine kinase 1)
- FOS (Fos proto-oncogene, AP-1 transcription factor subunit)
- HLA-DMA (major histocompatibility complex, class II, DM alpha)
- HLA-DMB (major histocompatibility complex, class II, DM beta)
- HLA-DOA (major histocompatibility complex, class II, DO alpha)
- HLA-DOB (major histocompatibility complex, class II, DO beta)
- HLA-DQA1 (major histocompatibility complex, class II, DQ alpha 1)
- HLA-DQA2 (major histocompatibility complex, class II, DQ alpha 2)
- HLA-DRA (major histocompatibility complex, class II, DR alpha)
- HLA-DRB1 (major histocompatibility complex, class II, DR beta 1)
- HLA-DRB3 (major histocompatibility complex, class II, DR beta 3)
- HLA-DRB4 (major histocompatibility complex, class II, DR beta 4)
- HLA-DRB5 (major histocompatibility complex, class II, DR beta 5)
- ICAM1 (intercellular adhesion molecule 1)
- IFNG (interferon gamma)
- IL11 (interleukin 11)
- IL15 (interleukin 15)
- IL17A (interleukin 17A)
- IL18 (interleukin 18)
- IL1A (interleukin 1 alpha)
- IL1B (interleukin 1 beta)
- IL6 (interleukin 6)
- ITGAL (integrin subunit alpha L)
- ITGB2 (integrin subunit beta 2)
- JUN (Jun proto-oncogene, AP-1 transcription factor subunit)
- LTB (lymphotoxin beta)
- MMP1 (matrix metallopeptidase 1)
- MMP3 (matrix metallopeptidase 3)
- PGF (placental growth factor)
- TCIRG1 (T cell immune regulator 1, ATPase H+ transporting V0 subunit a3)
- TEK (TEK receptor tyrosine kinase)
- TGFB1 (transforming growth factor beta 1)
- TGFB2 (transforming growth factor beta 2)
- TGFB3 (transforming growth factor beta 3)
- TLR2 (toll like receptor 2)
- TLR4 (toll like receptor 4)
- TNF (tumor necrosis factor)
- TNFRSF11A (TNF receptor superfamily member 11a)
- TNFSF11 (TNF superfamily member 11)
- TNFSF13 (TNF superfamily member 13)
- TNFSF13B (TNF superfamily member 13b)
- VEGFA (vascular endothelial growth factor A)
- VEGFB (vascular endothelial growth factor B)
